Brown-Vialetto-Van Laere syndrome 1
Caenorhabditis elegans, Alliance of Genome Resources disease annotations

A Brown-Vialetto-Van Laere syndrome that is characterized by progressive bulbar palsy with sensorineural deafness that has material basis in homozygous or compound heterozygous mutation in the C20ORF54 gene (SLC52A3) on chromosome 20p13.

Identifier: DOID:0080785
Synonyms: BVVLS1
Parent terms: is a Brown-Vialetto-Van Laere syndrome; is a autosomal recessive disease
Evidence codes: IEA electronic annotation

Associated genes (2):
- rft-1 (Riboflavin transporter rft-1): implicated via orthology, IEA based on SLC52A3 (Hsa)
- rft-2 (Riboflavin transporter;Riboflavin transporter rft-2): implicated via orthology, IEA based on SLC52A3 (Hsa)
